Disease: Cayman type cerebellar ataxia
Species: Rattus norvegicus
Database: Rat Genome Database disease ontology annotations
Description: An autosomal recessive cerebellar ataxia characterized by marked autosomal recessive inheritance, psychomotor retardation, cerebellar dysfunction including nystagmus, intention tremor, dysarthria, and wide-based ataxic gait, hypotonia and the absence of retinal abnormalities that has material basis in mutation in the ATCAY gene on chromosome 19p13.3.
Identifier: DOID:0060694
Synonyms: ATCAY; ATCAY-RELATED CONDITION; Cayman ataxia; Cayman cerebellar ataxia
Parent terms: is a autosomal recessive cerebellar ataxia
Evidence codes: ISO sequence orthology; ISS sequence or structural similarity

Genes annotated directly (1):
- Atcay (ATCAY kinesin light chain interacting caytaxin): ISO from CTD; ISO from OMIM; ISO from ClinVar PMID:25741868; 1 more
